Disease: UV-Sensitive Syndrome 3
Species: Homo sapiens
Database: Rat Genome Database disease ontology annotations
Identifier: DOID:9006357
Synonyms: UVSS3; UVSSA-related condition
Parent terms: is a UV-sensitive syndrome
Evidence codes: IAGP association of genotype and phenotype

Genes annotated directly (1):
- UVSSA (UV stimulated scaffold protein A): IAGP from ClinVar; IAGP from OMIM; IAGP from ClinVar PMID:22466612; 2 more
